Nipbl
Mus musculus, miEAA, TransmiR Transcription factors precursor

microRNAs (254):
mmu-mir-101c, mmu-mir-103-2, mmu-mir-1190, mmu-mir-1191b, mmu-mir-12180, mmu-mir-12186, mmu-mir-12188, mmu-mir-12191, mmu-mir-12192, mmu-mir-12193, mmu-mir-12197, mmu-mir-128-2, mmu-mir-1291, mmu-mir-1306, mmu-mir-132, mmu-mir-140, mmu-mir-151, mmu-mir-153, mmu-mir-15a, mmu-mir-16-1, mmu-mir-17, mmu-mir-1843a, mmu-mir-1843b, mmu-mir-185, mmu-mir-186,
mmu-mir-1892, mmu-mir-1893, mmu-mir-18a, mmu-mir-1902, mmu-mir-1904, mmu-mir-1927, mmu-mir-1929, mmu-mir-1930, mmu-mir-1931, mmu-mir-1934, mmu-mir-1943, mmu-mir-1945, mmu-mir-1946b, mmu-mir-1950, mmu-mir-1955, mmu-mir-1960, mmu-mir-1962, mmu-mir-1967, mmu-mir-1970b, mmu-mir-1970c, mmu-mir-199a-2, mmu-mir-19a, mmu-mir-19b-1, mmu-mir-207, mmu-mir-20a,
mmu-mir-210, mmu-mir-212, mmu-mir-214, mmu-mir-23b, mmu-mir-24-1, mmu-mir-26b, mmu-mir-27b, mmu-mir-2861, mmu-mir-28a, mmu-mir-3058, mmu-mir-3061, mmu-mir-3062, mmu-mir-3064, mmu-mir-3066, mmu-mir-3069, mmu-mir-3075, mmu-mir-3083b, mmu-mir-3084-1, mmu-mir-3084-2, mmu-mir-3086, mmu-mir-3087, mmu-mir-3094, mmu-mir-30c-1, mmu-mir-30e, mmu-mir-3101,
mmu-mir-3112, mmu-mir-324, mmu-mir-326, mmu-mir-33, mmu-mir-339, mmu-mir-340, mmu-mir-3473d, mmu-mir-3473e, mmu-mir-3473g, mmu-mir-3569, mmu-mir-3618, mmu-mir-378a, mmu-mir-3960, mmu-mir-3968, mmu-mir-3971, mmu-mir-423, mmu-mir-449a, mmu-mir-449b, mmu-mir-449c, mmu-mir-466q, mmu-mir-491, mmu-mir-497b, mmu-mir-5098, mmu-mir-5116, mmu-mir-5122,
mmu-mir-5123, mmu-mir-5125, mmu-mir-5128, mmu-mir-5130, mmu-mir-5133, mmu-mir-5615-1, mmu-mir-5616, mmu-mir-5617, mmu-mir-5618, mmu-mir-5619, mmu-mir-5620, mmu-mir-5623, mmu-mir-5627, mmu-mir-6236, mmu-mir-6374, mmu-mir-6387, mmu-mir-6403, mmu-mir-6418, mmu-mir-6538, mmu-mir-6541, mmu-mir-664, mmu-mir-6769b, mmu-mir-688, mmu-mir-6896, mmu-mir-6898,
mmu-mir-6899, mmu-mir-6900, mmu-mir-6904, mmu-mir-6905, mmu-mir-6907, mmu-mir-6910, mmu-mir-6911, mmu-mir-6913, mmu-mir-6914, mmu-mir-6915, mmu-mir-6920, mmu-mir-6927, mmu-mir-6928, mmu-mir-6929, mmu-mir-693, mmu-mir-6930, mmu-mir-6931, mmu-mir-6933, mmu-mir-6951, mmu-mir-6952, mmu-mir-6955, mmu-mir-6957, mmu-mir-6958, mmu-mir-6961, mmu-mir-6962,
mmu-mir-6966, mmu-mir-6967-1, mmu-mir-6967-2, mmu-mir-6968, mmu-mir-697, mmu-mir-6970, mmu-mir-6971, mmu-mir-6973a, mmu-mir-6975, mmu-mir-6976, mmu-mir-6979, mmu-mir-6984, mmu-mir-6986, mmu-mir-6990, mmu-mir-6991, mmu-mir-6993, mmu-mir-6994, mmu-mir-6996, mmu-mir-6997, mmu-mir-6999, mmu-mir-700, mmu-mir-7003, mmu-mir-7008, mmu-mir-701, mmu-mir-7012,
mmu-mir-7013, mmu-mir-7015, mmu-mir-7016, mmu-mir-7019, mmu-mir-7021, mmu-mir-7024, mmu-mir-7026, mmu-mir-7028, mmu-mir-7029, mmu-mir-7030, mmu-mir-7033, mmu-mir-7035, mmu-mir-7036b, mmu-mir-7037, mmu-mir-7038, mmu-mir-7039, mmu-mir-704, mmu-mir-7042, mmu-mir-7048, mmu-mir-7055, mmu-mir-7058, mmu-mir-7061, mmu-mir-7063, mmu-mir-7065, mmu-mir-7067,
mmu-mir-7068, mmu-mir-7069, mmu-mir-7075, mmu-mir-7077, mmu-mir-7078, mmu-mir-7081, mmu-mir-7082, mmu-mir-7087, mmu-mir-7088, mmu-mir-7090, mmu-mir-7115, mmu-mir-7116, mmu-mir-7117, mmu-mir-719, mmu-mir-721, mmu-mir-7212, mmu-mir-7219, mmu-mir-7227, mmu-mir-7231, mmu-mir-7237, mmu-mir-744, mmu-mir-7578, mmu-mir-760, mmu-mir-7647, mmu-mir-7648,
mmu-mir-7650, mmu-mir-7652, mmu-mir-7654, mmu-mir-7655, mmu-mir-7658, mmu-mir-7659, mmu-mir-7663, mmu-mir-7665, mmu-mir-7674, mmu-mir-7675, mmu-mir-7677, mmu-mir-7687, mmu-mir-7688, mmu-mir-8092, mmu-mir-8094, mmu-mir-8097, mmu-mir-8098, mmu-mir-8102, mmu-mir-8103, mmu-mir-8104, mmu-mir-8105, mmu-mir-8108, mmu-mir-8109, mmu-mir-8112, mmu-mir-8118,
mmu-mir-8119, mmu-mir-8120, mmu-mir-877, mmu-mir-92a-1
